# positive regulation of embryonic development

Organism: Homo sapiens
Source: Harmonizome dataset GO Biological Process Annotations 2025
Set type: biological process
Association: gene-biological process associations from curated gene annotations
Measurement: association by literature curation

Any process that activates or increases the frequency, rate or extent of embryonic development. (Gene Ontology, GO_0040019)

Genes (20):
VPS72, ZBED3, SCX, B4GALT5, FOXA2, OSR1, OTX2, NR2C2, WNT4, WNT3A, TLE6, UTP25, NLRP5, KHDC3L, WNT1, LHX1, TENM4, PLCB1, RACK1, RBM19

Link: http://amigo.geneontology.org/amigo/term/GO:0040019
